microRNA set: gap junction channel activity involved in Purkinje myocyte-ventricular cardiac muscle cell electrical coupling (GO:0086079)
Species: Homo sapiens
Database: miEAA, GO Annotations indirect mature

microRNAs (13):
- hsa-miR-889-5p
- hsa-miR-5589-5p
- hsa-miR-26b-5p
- hsa-miR-5787
- hsa-miR-6776-5p
- hsa-miR-6736-5p
- hsa-miR-1262
- hsa-miR-3652
- hsa-miR-4701-3p
- hsa-miR-6760-5p
- hsa-miR-6842-3p
- hsa-miR-4430
- hsa-miR-4505
